response to muscle stretch
Macaca mulatta, Gene Ontology annotations

Any process that results in a change in state or activity of a cell or an organism (in terms of movement, secretion, enzyme production, gene expression, etc.) as a result of a myofibril being extended beyond its slack length.

Identifier: GO:0035994
Parent terms: is a response to mechanical stimulus
Child terms with annotated genes: detection of muscle stretch (2)
Aspect: biological process
Evidence codes: IEA electronic annotation

Genes annotated directly: involved in, IEA (6):
- ANKRD1 (ankyrin repeat domain 1)
- GSN (gelsolin)
- PIK3CA (phosphatidylinositol-4,5-bisphosphate 3-kinase catalytic subunit alpha)
- RYR2 (ryanodine receptor 2)
- SLC8A1 (solute carrier family 8 member A1)
- SLC9A1 (solute carrier family 9 member A1)

Further genes annotated to more specific terms (2):
CAV3, CSRP3
